interneuron migration from the subpallium to the cortex
Rattus norvegicus, Gene Ontology annotations

The directed movement of interneurons from the subpallium to the cortex during forebrain development.

Identifier: GO:0021830
Parent terms: is a substrate-independent telencephalic tangential interneuron migration
Child terms with annotated genes: directional guidance of interneurons involved in migration from the subpallium to the cortex (2); cerebral cortex GABAergic interneuron migration (6)
Aspect: biological process
Evidence codes: IEA electronic annotation; ISO sequence orthology

Genes annotated directly (1):
- Arl13b (ARF like GTPase 13B): involved in, IEA; ISO

Further genes annotated to more specific terms (8):
- Drd1 (dopamine receptor D1)
- Fezf2 (Fez family zinc finger 2)
- Lhx6 (LIM homeobox 6)
- Cntn2 (contactin 2)
- Nrg1 (neuregulin 1)
- Drd2 (dopamine receptor D2)
- Nrg3 (neuregulin 3)
- Arx (aristaless related homeobox)
